Organism: Homo sapiens
Source: miEAA, GO Annotations indirect mature

microRNAs (33):
hsa-let-7b-5p, hsa-miR-1297, hsa-miR-1305, hsa-miR-132-3p, hsa-miR-185-5p, hsa-miR-218-5p, hsa-miR-223-3p, hsa-miR-26a-5p, hsa-miR-26b-5p, hsa-miR-3675-3p, hsa-miR-4275, hsa-miR-4306, hsa-miR-4428, hsa-miR-4444, hsa-miR-4465, hsa-miR-4524b-3p, hsa-miR-4644, hsa-miR-4684-5p, hsa-miR-498-5p, hsa-miR-548c-3p, hsa-miR-548u, hsa-miR-551b-5p, hsa-miR-5697, hsa-miR-571, hsa-miR-6077,
hsa-miR-6079, hsa-miR-627-3p, hsa-miR-7-5p, hsa-miR-7161-5p, hsa-miR-8087, hsa-miR-877-3p, hsa-miR-92a-3p, hsa-miR-99b-5p

microRNA set: protein localization to juxtaparanode region of axon (GO:0071205)
